Organism: Schizosaccharomyces pombe
Source: Gene Ontology annotations
Aspect: cellular component
Evidence codes: IBA biological aspect of ancestor; IDA direct assay; IEA electronic annotation; IGI genetic interaction; IMP mutant phenotype; IPI physical interaction; ISO sequence orthology

Genes annotated directly (13):
- rba50: part of, ISO
- rpb1: part of, IDA PMID:15182371; IDA PMID:19458260; IPI PMID:19458260; IDA PMID:9077438; 3 more
- rpb10: part of, IDA PMID:15182371; IDA PMID:19458260; IPI PMID:19458260; IGI with SGD:S000005736 PMID:9157844; 3 more
- rpb11: part of, IDA PMID:10523639; IDA PMID:15182371; IDA PMID:19458260; IPI PMID:19458260; 4 more
- rpb2: part of, IDA PMID:15182371; IDA PMID:19458260; IPI PMID:19458260; IDA PMID:9077438; 3 more
- rpb3: part of, IDA PMID:10523639; IMP PMID:11453250; IDA PMID:19458260; IPI PMID:19458260; 4 more
- rpb4: part of, IDA PMID:10523639; IDA PMID:19458260; IPI PMID:19458260; IBA
- rpb5: part of, IDA PMID:15182371; IDA PMID:19458260; IPI PMID:19458260; IDA PMID:9077438; 5 more
- rpb6: part of, IDA PMID:19458260; IPI PMID:19458260; IGI with SGD:S000006391 PMID:8088549; IDA PMID:9325316; 3 more
- rpb7: part of, IDA PMID:10523639; IDA PMID:15182371; IDA PMID:19458260; IPI PMID:19458260; 3 more
- rpb8: part of, IDA PMID:10335407; IDA PMID:10523639; IDA PMID:19458260; IPI PMID:19458260; 3 more
- rpb9: part of, IDA PMID:10523639; IDA PMID:19458260; IPI PMID:19458260; IDA PMID:9852944; 2 more
- rpc10: part of, IDA PMID:19458260; IPI PMID:19458260; IGI with SGD:S000001185 PMID:9290054; IDA PMID:9325316; 1 more

GO term: RNA polymerase II, core complex
RNA polymerase II, one of three nuclear DNA-directed RNA polymerases found in all eukaryotes, is a multisubunit complex; typically it produces mRNAs, snoRNAs, and some of the snRNAs. Two large subunits comprise the most conserved portion including the catalytic site and share similarity with other eukaryotic and bacterial multisubunit RNA polymerases. The largest subunit of RNA polymerase II contains an essential carboxyl-terminal domain (CTD) composed of a variable number of heptapeptide repeats (YSPTSPS). The remainder of the complex is composed of smaller subunits (generally ten or more), some of which are also found in RNA polymerases I and III. Although the core is competent to mediate ribonucleic acid synthesis, it requires additional factors to select the appropriate template.
Identifier: GO:0005665
Synonyms: DNA-directed RNA polymerase II, core complex
Parent terms: is a nuclear DNA-directed RNA polymerase complex; part of RNA polymerase II, holoenzyme
